Organism: Drosophila melanogaster
Source: Alliance of Genome Resources disease annotations
Evidence codes: IEA electronic annotation

Associated genes (1):
- LysRS (Lysyl-tRNA synthetase): implicated via orthology, IEA based on KARS1 (Hsa), KRS1 (Sce)

Disease: autosomal recessive nonsyndromic deafness 89
An autosomal recessive nonsyndromic deafness that has material basis in mutation in the KARS gene on chromosome 16q23.
Identifier: DOID:0110534
Synonyms: AUTOSOMAL RECESSIVE NONSYNDROMIC HEARING LOSS 89; DEAFNESS, AUTOSOMAL RECESSIVE 89; DFNB89
Parent terms: is a autosomal recessive nonsyndromic deafness
